microRNA set: LINC00176
Species: Homo sapiens
Database: miEAA, NPInter precursor

microRNAs (9):
hsa-mir-107, hsa-mir-122, hsa-mir-148a, hsa-mir-148b, hsa-mir-150, hsa-mir-194-2, hsa-mir-24-1, hsa-mir-29c, hsa-mir-320a
